Organism: Homo sapiens
Source: Enrichr library PFOCR Pathways 2023
Set type: genes read from a pathway figure of a published paper
Resource: https://pfocr.wikipathways.org/

Genes (15):
AMH AMHR2 BMPR1A CDK2 FOXO1 FSHR HAT1 JUN MMP2 SMAD1 SMAD4 SMAD5 SMAD6 SRC TLX2

Gene set: PMC7376803 F1
Study: PMC7376803
